Natural killer CD56 bright cell, Stomach, Gastric Cancer
Homo sapiens, CellMarker 2.0

Papers: Immune Landscape of Gastric Carcinoma Tumor Microenvironment Identifies a Peritoneal Relapse Relevant Immune Signature. Frontiers in immunology 2021 (PMID 34054812)
Tissue: Stomach
Condition: Gastric Cancer

Marker genes (10):
- BG255923: experiment (PMID 34054812)
- DUSP4 (dual specificity phosphatase 4): experiment (PMID 34054812)
- FOXJ1 (forkhead box J1): experiment (PMID 34054812)
- MADD (MAP kinase activating death domain): experiment (PMID 34054812)
- MPPED1 (metallophosphoesterase domain containing 1): experiment (PMID 34054812)
- MUC3B (mucin 3B, cell surface associated): experiment (PMID 34054812)
- PLA2G6 (phospholipase A2 group VI): experiment (PMID 34054812)
- RRAD (RRAD, Ras related glycolysis inhibitor and calcium channel regulator): experiment (PMID 34054812)
- TRAPPC9 (trafficking protein particle complex subunit 9): reported as NIBP; experiment (PMID 34054812)
- XCL1 (X-C motif chemokine ligand 1): experiment (PMID 34054812)
